# GMP biosynthetic process

Organism: Xenopus laevis
Source: Gene Ontology annotations
Aspect: biological process
Evidence codes: IEA electronic annotation

The chemical reactions and pathways resulting in the formation of GMP, guanosine monophosphate.

Genes annotated directly: acts upstream of or within, IEA (5):
gmps.L, gmps.S, impdh1.L, impdh2.L, impdh2.S

Identifier: GO:0006177
Synonyms: GMP anabolism; GMP biosynthesis; GMP formation; GMP synthesis
Parent terms: is a purine ribonucleotide biosynthetic process; is a purine ribonucleoside monophosphate biosynthetic process; is a GMP metabolic process
